GO term: U6atac snRNA binding
Species: Macaca mulatta
Database: Gene Ontology annotations
Description: Binding to a U6atac small nuclear RNA (U6atac snRNA).
Identifier: GO:0030624
Parent terms: is a snRNA binding
Aspect: molecular function
Evidence codes: IEA electronic annotation

Genes annotated directly (1):
- SART3 (spliceosome associated factor 3, U4/U6 recycling protein): enables, IEA
